Gene list: PMC8046804-41467 2021 22478 MOESM11 ESM.xlsx-Del AA-TCGA-Unnamed 4 TEAD1
Species: Homo sapiens
Database: Enrichr library Rummagene transcription factors
Study: PMC8046804
Set type: gene sets mined from supplementary tables of open-access papers
Resource: https://rummagene.com/

Genes (54):
RPS15, FAM174C, TCF3, TMEM259, RNF126, KLF16, MEX3D, GPX4, PRSS57, FSTL3, PALM, POLR2E, MISP, CNN2, GAMT, ABCA7, UQCR11, HCN2, SCAMP4, REXO1, EFNA2, PLK5, ARID3A, MBD3, DAZAP1,
PTBP1, ABHD17A, MIDN, CIRBP, PRTN3, ELANE, KISS1R, GRIN3B, FGF22, SBNO2, ADAMTSL5, APC2, PCSK4, ATP8B3, CBARP, ATP5F1D, ARHGAP45, R3HDM4, CFD, ONECUT3, PLPPR3, NDUFS7, ADAT3, POLRMT, MED16,
STK11, BSG, WDR18, REEP6
